# behavioral response to pain

Organism: Homo sapiens
Source: Gene Ontology annotations
Aspect: biological process
Evidence codes: IBA biological aspect of ancestor; IEA electronic annotation; ISS sequence or structural similarity

Any process that results in a change in the behavior of an organism as a result of a pain stimulus. Pain stimuli cause activation of nociceptors, peripheral receptors for pain, include receptors which are sensitive to painful mechanical stimuli, extreme heat or cold, and chemical stimuli.

Genes annotated directly (4):
- P2RX4 (purinergic receptor P2X 4): involved in, ISS
- THBS1 (thrombospondin 1): involved in, ISS
- THBS4 (thrombospondin 4): involved in, ISS; IEA
- LPAR5 (lysophosphatidic acid receptor 5): involved in, IBA

Genes annotated directly: involved in, IEA (9):
AKT1, CAPN2, SCN10A, SCN11A, MTOR, TSPO, GRIA1, SCN3A, TACR1

Further genes annotated to more specific terms (1):
ADAM11

Identifier: GO:0048266
Synonyms: behavioural response to pain
Parent terms: is a behavior; is a response to pain
Child terms with annotated genes: behavioral response to chemical pain (2)
